# actin nucleation

Organism: Aspergillus nidulans FGSC A4
Source: Gene Ontology annotations
Aspect: biological process
Evidence codes: IEA electronic annotation

The initial step in the formation of an actin filament, in which actin monomers combine to form a new filament. Nucleation is slow relative to the subsequent addition of more monomers to extend the filament.

Genes annotated directly (2):
- ANIA_10980 (uncharacterized protein): involved in, IEA
- ANIA_11104 (WASP family protein): involved in, IEA

Further genes annotated to more specific terms (7):
ANIA_00140 ANIA_00306 ANIA_00673 ANIA_04919 ANIA_05778 ANIA_08065 ANIA_08698

Identifier: GO:0045010
Synonyms: actin filament nucleation
Parent terms: is a actin filament organization
Child terms with annotated genes: Arp2/3 complex-mediated actin nucleation (8)
